hsa-miR-1225-5p
Homo sapiens, Enrichr library TargetScan microRNA 2017

Set type: predicted targets of a microRNA
Resource: http://www.targetscan.org/

Genes (1689):
AAR2, ABI2, ABI3, ABLIM1, ABLIM3, ACACB, ACAP2, ACBD7, ACE2, ACKR4, ACSL3, ACSS1, ACSS2, ACTL8, ACTN2, ACVR1, ADAMTS15, ADAMTS17, ADAMTSL5, ADAR, ADD2, ADGRE2, ADH6, ADRA1A, AFF2,
AGFG1, AGL, AGMO, AGO1, AGPAT4, AHCYL1, AHNAK2, AIDA, AKAP12, AKAP19, AKNA, ALDH1A3, ALDH1L2, ALOX5, ALS2CL, AMER1, AMIGO1, AMMECR1, ANGEL1, ANKH, ANKRD1, ANKRD13C-DT, ANKRD28, ANKRD29, ANKRD34C,
ANKRD52, ANKS1A, ANKS4B, ANKS6, ANO7, ANP32A, ANTXR2, AP1G1, AP3D1, AP3M1, APAF1, APBA1, APH1B, API5, APOL4, APOLD1, AQP4, AQP5, ARB2A, ARCN1, ARFGEF1, ARHGAP18, ARHGAP20, ARHGAP21, ARHGAP40,
ARHGAP44, ARHGEF26, ARHGEF28, ARIH1, ARK2C, ARL15, ARL17A, ARL4C, ARL5A, ARMC10, ARMC7, ARPC4-TTLL3, ARRB1, ARRDC2, ARSB, ARSD, ARSI, ASB8, ASCC1, ASCC3, ASIC1, ASPH, ASTN2, ATF3, ATF7,
ATF7IP2, ATG12, ATG13, ATOSA, ATP11A, ATP13A1, ATP13A4, ATP2A3, ATP2B1, ATP5MF-PTCD1, ATP6V0A2, ATP6V1A, ATP8B2, ATXN3, ATXN7L3, AXIN1, B3GALNT2, BACE1, BACE2, BACH1, BAG4, BAGE2, BAGE3, BAIAP2, BARX2,
BATF2, BBS10, BBS5, BCAS1, BCAT1, BCL2, BCL2L11, BCL2L2, BCL6, BCL7B, BDNF, BDP1, BEND3, BEND4, BEND7, BEST1, BHLHE22, BICDL1, BIRC7, BIVM, BLOC1S5, BLTP3A, BMF, BMP8B, BMPR2,
BNC2, BNIP2, BPNT2, BRIP1, BRMS1L, BRWD1, BRWD3, BSN, BTLA, BTN3A1, BTRC, C10orf71, C11orf87, C16orf54, C17orf78, C1GALT1, C1orf21, C1orf216, C1orf50, C1QTNF9, C22orf39, C2CD4C, C2orf68, C3orf62, C5orf22,
C8orf34, C8orf44-SGK3, CA10, CABIN1, CACNA1C, CACNA1E, CACUL1, CADM3, CALB2, CALCRL, CALM2, CALML4, CALU, CAMK2D, CAPN7, CARINH, CARNS1, CASP10, CBL, CBLN4, CBX1, CC2D1B, CCDC117, CCDC136, CCDC146,
CCDC85C, CCDC93, CCKBR, CCN4, CCND1, CCNI2, CCNL2, CCNY, CCR1, CD151, CD164L2, CD226, CD248, CD302, CD3E, CD44, CD47, CD59, CD84, CD86, CDADC1, CDC14B, CDC25B, CDC42BPA, CDC42BPB,
CDH1, CDH6, CDHR1, CDIN1, CDK18, CDK20, CDK6, CDKL4, CDKN2B, CELF1, CELF3, CELF5, CENPO, CENPU, CEP162, CEP85, CERS5, CFAP251, CFAP418, CFAP97, CFLAR, CHCHD10, CHCHD4, CHGB, CHIC1,
CHM, CHML, CHMP3, CHMP4C, CHST3, CHST6, CHTF8, CIITA, CIMAP3, CISD2, CISD3, CLCN4, CLCN5, CLDN10, CLDN19, CLEC2B, CLEC6A, CLIC1, CLMP, CLN6, CLN8, CLSPN, CMKLR1, CNDP2, CNGA2,
CNGA3, CNNM4, CNOT1, CNOT2, CNOT6, CNP, CNR1, CNST, CNTLN, CNTNAP3B, COA5, COASY, COG5, COL24A1, COL4A3, COLEC12, COMMD2, COPS5, COQ4, CORO2B, COX10, COX15, COX6B1, COX7B, CPA4,
CPLX2, CPM, CPPED1, CPSF6, CPSF7, CREB3, CREB3L1, CREB3L2, CREBRF, CRELD1, CRTAP, CSK, CSMD2, CSMD3, CSNK2A1, CSRNP3, CSRP1, CSTA, CSTF2T, CTDSPL2, CTNNBIP1, CTNS, CTSV, CUL5, CUX1,
CXCL17, CXCL8, CXorf38, CYB5B, CYBC1, CYBRD1, CYCS, CYCSP5, CYFIP2, CYP11B1, CYP19A1, CYP20A1, CYP26B1, CYP2F1, CYRIB, CYTH2, DAAM2, DAB2IP, DARS2, DBT, DCAF1, DCAF10, DCAF4L1, DCAF5, DCC,
DCLK1, DCP2, DCTN4, DCTN5, DCUN1D5, DCX, DDHD1, DDX46, DDX52, DENND11, DENND4B, DENND6A, DESI1, DGKB, DGKE, DGKQ, DHX33, DHX8, DIDO1, DIP2C, DIPK2B, DIRAS2, DIS3, DISC1, DLD,
DMD, DMGDH, DNAAF4, DNAI1, DNAJB3P, DNAJC11, DNAJC21, DNAJC27, DNAJC5, DNAJC8, DOC2A, DOCK7, DORIP1, DPH3, DPY19L2, DRAM1, DRC8, DRC9, DRD5, DSG1, DTNA, DUSP6, DZIP1, DZIP3, E2F2,
EAPP, ECPAS, EDC3, EDDM3A, EDDM3B, EFCAB14, EFEMP1, EFNA5, EFR3A, EHD3, EIF4H, ELAPOR1, ELAVL1, ELMO2, ELN, ELOVL2, EMP2, ENAM, ENDOD1, ENOSF1, ENTPD1, ENTPD2, ENTPD7, ENTREP2, ENY2,
EOLA1, EPB41, EPHA10, EPHA8, EPM2A, EPS8L2, ERCC2, ERCC6, ERLEC1, ERLIN1, ERO1B, ETV1, ETV7, EXOC8, EXT2, EXTL1, EYA2, EZR, F2RL2, FAAP100, FAM110C, FAM149B1, FAM163A, FAM167A, FAM170B,
FAM199X, FAM204A, FAM222B, FAM234B, FAM241A, FAM3C, FAM47B, FAM8A1, FANCC, FANCI, FARP2, FAS, FAT4, FBLN5, FBXL12, FBXL20, FBXO28, FBXO33, FBXO42, FBXO8, FBXW8, FFAR2, FFAR3, FGD2, FGD6,
FGF11, FGF13, FGL2, FHDC1, FIBIN, FKBP14, FLNA, FLOT1, FLT3LG, FLVCR1, FMNL3, FNDC3B, FNDC4, FOSB, FOXI2, FOXK1, FOXL2NB, FOXP2, FREM1, FRS2, FRYL, FRZB, FTH1, FURIN, FUS,
FXYD3, FYCO1, FZD10, FZD3, FZD5, GAB1, GAB3, GABPAP1, GABRB3, GABRG1, GABRG3, GABRR1, GADD45B, GALNT1, GALNT4, GANC, GAREM2, GBP4, GCSAM, GDE1, GDNF, GDPD4, GEMIN8, GEN1, GFAP,
GFER, GFPT1, GFPT2, GGA2, GIGYF1, GLE1, GLG1, GLI2, GLO1, GLYR1, GMNC, GNA13, GNAO1, GNAT1, GNB4, GNG12, GNG4, GNL3L, GNPDA1, GNPNAT1, GOLGA1, GOLM2, GOSR1, GOSR2, GPAM,
GPD1, GPR12, GPR137C, GPR155, GPR15LG, GPR174, GPX6, GPX8, GRAP, GRAPL, GREB1, GRIA4, GRIN2A, GSE1, GSG1, GSK3B, GTF2H5, GTPBP10, GUCD1, GUCY1A1, GUCY2C, H2AJ, H2BC7, H3C10, HABP2,
HAPSTR1, HARS2, HAUS3, HAUS6, HAVCR2, HCFC2, HCN3, HCRTR1, HDDC3, HECA, HEG1, HELZ, HEMK1, HEPACAM, HES2, HEYL, HGF, HGSNAT, HHAT, HIC2, HIF3A, HIGD1A, HILPDA, HLA-DOA, HLCS,
HLTF, HMGN4, HMGXB3, HNF1A, HNRNPA1, HNRNPU, HOXA1, HOXB13, HOXB3, HPGD, HPSE, HS6ST3, HSBP1, HSD17B11, HSPA13, HTR2C, HTR7, HVCN1, IBA57, IDH3A, IER3IP1, IFI44L, IFNAR1, IFNG, IFT80,
IGDCC3, IGF1, IGFL2, IGLL1, IGSF3, IHO1, IKBIP, IKZF1, IL12RB1, IL15RA, IL17A, IL17RB, IL1B, IL1RAP, IL27RA, IL33, ILF2, ILRUN, ING1, INHBA, INO80D, INSL5, INSYN2A, INTS2, IP6K3,
IPCEF1, IPO9, IQGAP2, IQGAP3, IQSEC3, IRAK1, IRAK3, IRF4, IRS1, ISX, ITGA6, ITGB7, ITPRID2, ITPRIPL2, IVD, JADE1, JAKMIP3, JAM3, JDP2, JMJD4, JMJD6, JMY, JTB, JUP, KANSL1L,
KANSL3, KAZN, KCNA1, KCNA7, KCNAB1, KCNAB2, KCND2, KCNE3, KCNG3, KCNH5, KCNJ10, KCNK1, KCNK10, KCNK3, KCNMA1, KCNMB1, KCNN3, KCNQ4, KCNS1, KCTD10, KCTD20, KDELR2, KDM2A, KDM3A, KDM4C,
KDR, KIAA0513, KIAA0930, KIAA1328, KIF13B, KIF18A, KIF20B, KIF3A, KIF3C, KIF7, KIFC2, KIRREL1, KLF11, KLF15, KLF3, KLHL21, KLHL24, KLHL3, KLHL31, KLHL6, KLLN, KLRD1, KPNA4, KPNA6, KRR1,
KRT36, KRT38, KRT77, KRTAP10-11, L1CAM, L2HGDH, LAMA3, LAMC3, LARP1, LASP1, LAX1, LCA5, LCLAT1, LDB3, LDLRAD4, LECT2, LEF1, LELP1, LGALS8, LGALSL, LHFPL1, LHFPL3, LIFR, LILRA6, LIMD1,
LIN52, LIN54, LINC02694, LLPH, LMAN2, LMLN, LONRF2, LPAR1, LPP, LRATD2, LRP10, LRPAP1, LRRC20, LRRC55, LRRC75A, LRRC8B, LRRFIP2, LSM5, LSP1, LTB4R2, LURAP1, LUZP1, LUZP2, LUZP4, LY75-CD302,
LYN, MAB21L3, MAML3, MAP1LC3B, MAP2, MAP3K11, MAP3K2, MAP3K3, MAP3K9, MAP7D1, MAP7D2, MAPK1, MAPK1IP1L, MAPRE2, MARCHF4, MATCAP2, MATN1, MAVS, MBTPS2, MC2R, MCAT, MCTP2, MCTS1, MDFIC, MECP2,
MECR, MED11, MED13, MED29, MEF2A, MEGF10, MEIOC, MEIS1, MEN1, MEOX1, MEOX2, METTL15, METTL8, METTL9, MEX3A, MFSD8, MGA, MGAT3, MGAT4A, MGP, MGST2, MICAL3, MICOS10, MIEF1, MIMS2,
MITF, MLF2, MLPH, MMAA, MMACHC, MMD, MMP14, MMP8, MNT, MOB3B, MORN4, MOSMO, MOSPD2, MPHOSPH8, MPIG6B, MPLKIP, MPZL1, MR1, MRI1, MRPL10, MRPL11, MRPL15, MRPL17, MRPL19, MRPL30,
MRPL34, MRPL35, MRPL42, MRPL48, MRPS10, MRPS11, MS4A14, MSANTD4, MSN, MTHFR, MTM1, MTMR2, MTPN, MTRNR2L1, MTRNR2L10, MTRNR2L3, MTRNR2L7, MTURN, MTUS2, MUC20, MYO10, MYO15A, MYO18A, MYOC, MYOCD,
MYSM1, MYT1, N4BP3, NAA30, NAA38, NABP1, NAGA, NAGS, NALCN, NANOS1, NANOS2, NANP, NAV1, NCAPG, NCAPH2, NCF2, NCKAP1L, NCOA3, NCS1, NCSTN, NDC1, NDEL1, NDUFA11, NDUFC2, NECAP2,
NECTIN4, NEDD1, NEUROD4, NEXMIF, NF2, NFAM1, NFASC, NFAT5, NFATC2IP, NFIA, NFX1, NHLRC3, NICN1, NID1, NID2, NIPA1, NIPAL4, NIPSNAP2, NKD1, NKX3-1, NMNAT1, NMUR2, NOL10, NOM1, NOTCH2,
NOTO, NPNT, NPTXR, NPY2R, NR1H4, NR1I2, NR2C1, NR2E3, NR3C1, NR4A2, NR5A2, NRARP, NREP, NRIP2, NRSN1, NSL1, NSMAF, NT5C2, NT5DC3, NTM, NTRK2, NUDT16, NUDT19, NUFIP1, NUFIP2,
NUP153, NUP93, NUS1, NWD1, NWD2, NXPE3, OAS2, OAZ2, OBI1, OCRL, ODAM, ODF2, ODF2L, ODR4, OIT3, OLIG1, ONECUT2, OPCML, OPHN1, ORAI3, ORC4, OSBPL2, OSBPL3, OSBPL6, OSBPL8,
OSMR, OTUD6B, OTULIN, OXTR, PABPC4, PADI1, PADI2, PAFAH2, PAG1, PAGR1, PAIP2B, PAK3, PAK6-AS1, PALLD, PALM2AKAP2, PAN3, PAPPA, PAQR3, PAQR4, PAQR8, PARP1, PARP11, PARP9, PARVA, PATE4,
PATZ1, PAX8, PBRM1, PCARE, PCDH11X, PCDH15, PCDHGA1, PCDHGA10, PCDHGA11, PCDHGA12, PCDHGA2, PCDHGA3, PCDHGA4, PCDHGA5, PCDHGA6, PCDHGA7, PCDHGA8, PCDHGA9, PCDHGB1, PCDHGB2, PCDHGB3, PCDHGB4, PCDHGB5, PCDHGB6, PCDHGB7,
PCDHGC3, PCDHGC4, PCDHGC5, PCLO, PCMTD2, PCSK2, PDCD6IP, PDCD7, PDE4A, PDE7B, PDGFRA, PDK3, PDLIM7, PDPN, PDZD11, PDZD2, PEG10, PEG3, PER3, PFKFB2, PGAM5, PGAP1, PGCKA1, PGP, PGR,
PHACTR2, PHF14, PHF24, PHF8, PHIP, PHLDA3, PHLPP2, PHYH, PI4K2A, PI4KB, PIAS3, PIK3CD, PIP4K2C, PIP4P2, PITPNA, PJA2, PKHD1, PKN2, PLA2G15, PLAC4, PLAGL2, PLCB1, PLCXD3, PLEKHA5, PLEKHB1,
PLEKHG2, PLEKHM3, PLGLB1, PLGLB2, PLS3, PLTP, PLVAP, PLXNB1, PM20D1, PMEPA1, PML, PNKD, PNMA8A, PNPLA4, PNPLA5, POC1B-GALNT4, PODXL, POF1B, POFUT1, POFUT2, POLH, POLR1G, POLR2F, POU2F1, POU6F1,
PPHLN1, PPP1CB, PPP1R13B, PPP1R1A, PPP1R2, PPP1R3C, PPP1R3D, PPP2R2C, PPP3CA, PPP6R2, PPP6R3, PRAF2, PRDM1, PREPL, PRKAB1, PRKAR1A, PRLR, PROK2, PRPF40A, PRR11, PRUNE2, PSAPL1, PSD3, PSD4, PSME3,
PSME3IP1, PSME4, PSMG2, PTAR1, PTBP3, PTCD1, PTCD3, PTCH1, PTGER3, PTPRD, PTPRN, PTTG1IP, PURB, PURG, PXT1, PYGO2, QRSL1, QSER1, QTMAN, RAB11A, RAB31, RAB39B, RAB3GAP1, RAB4A, RAB5B,
RABL2A, RABL2B, RAD21, RAD50, RAD9A, RAG1, RAG2, RALGAPB, RANBP10, RANBP17, RAP1GAP, RAP1GDS1, RAPGEFL1, RAPH1, RASA4, RASGRP1, RASGRP3, RASSF2, RASSF3, RAX2, RB1, RBAK, RBBP5, RBL2, RBM33,
RBM43, RBMS3, RBMX, RBMXL1, RBMXL2, RBMXL3, RCAN2, RCC1, RCHY1, RD3, REEP1, RELT, REPS2, RER1, RFFL, RFT1, RFTN2, RFX3, RFX7, RGR, RGS14, RGS18, RGS21, RGS7BP, RHBDD1,
RHBDL3, RHEX, RHOT2, RIBC1, RIMBP2, RIMKLB, RIMS1, RIMS3, RIOX2, RIPK1, RLIM, RMI1, RMI2, RND2, RND3, RNF103-CHMP3, RNF125, RNF141, RNF144B, RNF148, RNF170, RNF207, RNF212, RNF213, RNF43,
RNFT2, RNMT, RPGRIP1L, RPP30, RPS6KA2, RPS6KA3, RPTOR, RPUSD4, RRAS2, RREB1, RSPO1, RUFY3, RUMY1, RUMY2, RUMY4, RUNDC1, RUNX2, S100A9, S1PR3, SAA2, SAMD5, SAMD8, SAMD9, SAMTOR, SANBR,
SASH1, SAXO2, SBF2, SCAI, SCGB2A1, SCML1, SCML2, SCNN1D, SCOC, SCPEP1, SDC3, SDS, SEC14L1, SEC14L2, SEC14L3, SEC14L4, SEC16A, SEC61A1, SEC61A2, SEL1L3, SELPLG, SEMA3E, SEMA4D, SEMA5A, SEMA6A,
SEMA6D, SEMA7A, SEPTIN10, SEPTIN11, SEPTIN2, SEPTIN3, SERBP1, SERINC5, SESTD1, SETBP1, SETD6, SF3A1, SFTPA2, SGCD, SGK3, SGMS2, SGPP1, SH2B3, SH2D7, SH3BGRL2, SH3BP2, SH3BP4, SH3KBP1, SH3PXD2B, SH3TC2,
SHANK2, SHF, SHISA7, SHISA9, SHISAL1, SHPRH, SHROOM3, SHROOM4, SIGLEC12, SIGLEC14, SIGLEC7, SIRPB1, SIRT3, SIX3, SIX4, SKIC3, SLC10A1, SLC16A12, SLC16A9, SLC17A7, SLC1A2, SLC24A2, SLC24A3, SLC24A4, SLC25A13,
SLC25A23, SLC25A32, SLC25A42, SLC25A46, SLC26A7, SLC26A8, SLC28A1, SLC29A2, SLC2A1, SLC2A13, SLC2A6, SLC30A4, SLC30A6, SLC30A7, SLC31A1, SLC34A2, SLC35A4, SLC35A5, SLC38A1, SLC38A12, SLC38A2, SLC39A1, SLC39A10, SLC39A14, SLC45A3,
SLC46A1, SLC48A1, SLC4A1, SLC5A3, SLC5A7, SLC5A9, SLC6A14, SLC6A6, SLC7A2, SLC7A6, SLC7A8, SLC8A1, SLC9A9, SLCO1B3, SLFN5, SLITRK1, SLITRK2, SLITRK4, SLMAP, SMARCA5, SMARCAD1, SMC1A, SMC4, SMC5, SMG1,
SMG7, SMIM15, SMIM8, SMR3A, SMR3B, SNAPC1, SNRNP200, SNRPA, SNTB2, SNX10, SNX18, SNX7, SNX8, SOCS4, SOX6, SOX9, SPART, SPATS2L, SPCS2, SPIN1, SPNS2, SPPL2C, SPTBN1, SPTLC2, SRC,
SREK1, SRF, SRGAP2, SRPK1, SRRM4, SSH2, SSR1, SSU72, ST3GAL3, ST6GAL1, ST8SIA1, ST8SIA2, ST8SIA3, STAC2, STAMBPL1, STARD4, STARD5, STAU1, STEAP1B, STING1, STK17A, STK26, STMN1, STPG4, STUM,
STX12, STX7, STXBP5L, SUCNR1, SUFU, SUOX, SV2B, SWSAP1, SYK, SYN3, SYNCRIP, SYNPO2L, SYNPR, SYT12, SYT15, SYT4, SYTL4, SYVN1, SZRD1, TAB3, TACC1, TAF1, TAL1, TANC2, TAOK1,
TBC1D10B, TBC1D15, TBC1D5, TBX15, TBXT, TCHP, TCTA, TDG, TECPR2, TENM4, TENT4A, TENT5A, TENT5C, TEP1, TERF1, TES, TET1, TET3, TFCP2L1, THRB, THSD4, THTPA, TIAL1, TIMM10B, TIMM17A,
TK2, TKFC, TLCD2, TLCD3B, TLR2, TLR3, TLR4, TM2D2, TMC7, TMED5, TMED7, TMEM106B, TMEM11, TMEM135, TMEM138, TMEM154, TMEM167A, TMEM167B, TMEM170A, TMEM170B, TMEM200B, TMEM212, TMEM215, TMEM255A, TMEM47,
TMEM52B, TMEM63C, TMEM81, TMLHE, TMOD2, TMTC3, TMX4, TNFAIP1, TNFAIP8, TNFSF15, TNIK, TNNI1, TNPO2, TNRC6B, TOB2, TP53I11, TP73, TPBG, TPCN1, TPMT, TRAF3, TRAPPC10, TRAPPC2, TRDN, TRIM23,
TRIM38, TRIM4, TRIM46, TRIM62, TRIM66, TRIM67, TRIM9, TRIP11, TRMT1L, TRMT5, TRMT9B, TRPC6, TRPM7, TRPS1, TSEN54, TSPAN11, TSPAN14, TSPAN3, TTLL3, TTLL6, TUBA8, TXNDC16, TYRO3, UBA3, UBA6,
UBE2D4, UBE2H, UBE2K, UBE2QL1, UBN2, UBTD1, UCHL5, UHMK1, ULK2, UNC45B, UNC80, URB1, URM1, USP15, USP27X, USP30, UTRN, UVRAG, VAMP1, VANGL2, VAPB, VAX1, VCPKMT, VENTX, VMA12,
VMA21, VPS13A, VPS41, VPS53, VSTM4, VTCN1, WASHC2C, WASL, WDFY2, WDR33, WDR5B, WDR7, WFDC1, WFDC12, WIPF1, WLS, WNK3, WNT4, WSCD1, XAF1, XKRX, XRCC2, XRCC5, YAF2, YEATS2,
YLPM1, YPEL2, YPEL5, YTHDF2, YTHDF3, YWHAZ, ZBBX, ZBTB1, ZBTB14, ZBTB21, ZBTB24, ZBTB44, ZBTB45, ZBTB7B, ZBTB8A, ZC3H12C, ZC3H13, ZC3H7B, ZCCHC12, ZCCHC18, ZDHHC15, ZDHHC2, ZDHHC8, ZFAND5, ZFP14,
ZFP30, ZFTA, ZFYVE9, ZHX1, ZHX3, ZIC1, ZKSCAN1, ZMAT1, ZMIZ1, ZMYM2, ZMYM3, ZMYND11, ZNF107, ZNF112, ZNF175, ZNF185, ZNF189, ZNF219, ZNF230, ZNF25, ZNF260, ZNF268, ZNF275, ZNF280D, ZNF285,
ZNF318, ZNF33B, ZNF37A, ZNF397, ZNF417, ZNF449, ZNF48, ZNF480, ZNF485, ZNF516, ZNF526, ZNF527, ZNF543, ZNF548, ZNF549, ZNF552, ZNF572, ZNF589, ZNF609, ZNF618, ZNF619, ZNF652, ZNF655, ZNF678, ZNF704,
ZNF706, ZNF740, ZNF75D, ZNF780B, ZNF793, ZNF81, ZNF829, ZNF84, ZNF90, ZSCAN20, ZSCAN23, ZSCAN25, ZSCAN30, ZXDB
